Organism: Sus scrofa
Source: Gene Ontology annotations
Aspect: biological process
Evidence codes: IEA electronic annotation

Genes annotated directly (1):
- ABCB6 (ATP binding cassette subfamily B member 6): involved in, IEA

Further genes annotated to more specific terms (32):
A0A286ZXY0 ABCB10 ABCC2 ABCD4 ALAD ALAS1 ALAS2 ATP5IF1 BLVRA BLVRB COX10 COX15 CPOX FECH FLVCR1 FXN HMBS HMOX1 HMOX2 HPX LOC100521743 LOC100523624 MMAB MMACHC MMADHC
MTR MTRR PGRMC1 PPOX RSAD1 UROD UROS

GO term: tetrapyrrole metabolic process
The chemical reactions and pathways involving tetrapyrroles, natural pigments containing four pyrrole rings joined by one-carbon units linking position 2 of one pyrrole ring to position 5 of the next.
Identifier: GO:0033013
Synonyms: tetrapyrrole metabolism
Parent terms: is a metabolic process
Child terms with annotated genes: porphyrin-containing compound metabolic process (25); cobalamin metabolic process (8); tetrapyrrole biosynthetic process (19); tetrapyrrole catabolic process (6)
